Organism: Homo sapiens
Source: Probes & Drugs

Targets (5):
- GRAMD1A (GRAM domain containing 1A): biochemical pActivity 5.84
- EBP (EBP cholestenol delta-isomerase): biochemical pActivity 8.7
- KCNH6 (potassium voltage-gated channel subfamily H member 6): biochemical pActivity 9.7
- SIGMAR1 (sigma receptor chaperone 1): biochemical pActivity 9.0
- NPC1 (NPC intracellular cholesterol transporter 1): inhibitor; cellular pActivity 7.52

Compound: U18666A
